# PD138946

Organism: Homo sapiens
Source: Probes & Drugs

Targets (4):
- CAVIN4 (caveolae associated protein 4): covalent
- MURB: covalent
- MURE: covalent
- MURD: covalent
